# HIF3A (hypoxia inducible factor 3 subunit alpha)

Organism: Homo sapiens
Source: ChEA3, ARCHS4 co-expression library
Content: the 300 genes whose expression follows the factor's most closely across public RNA-seq samples

Co-expressed genes (300):
APOOL KNL1 KCNJ15 SPATA4 CST2 FAR2P2 CST4 CST1 MYADML XAGE1A ACTBP6 NEK8 AMFR ZNF688 TNFSF13B MTRNR2L10 XAGE1B SPANXB1 CAVIN3 LYPD4 NOG HEPACAM MIXL1 RPL39P5 BTBD7P1
RPS6KA6 SENP3-EIF4A1 RNF168 HS3ST1 NEUROD2 LPIN3 SHOX RPS14P8 KRT86 KLRB1 ZNF333 CKLF SPANXC S100A4 LIN52 DIS3L PLEK2 PLP2 MAST4 LDHAP3 RPS4XP22 FAM124A SLC25A45 RPSAP48 HMGA1P1
OCIAD2 VRK3 RBM22P2 CSTP2 PHYHD1 EEF1GP1 MARVELD2 PDCD4 RPL32P9 FOS LDHAP7 ARL2 DUSP1 LRTM1 SLC60A2P1 APOBEC3D ATP5F1EP2 IL23R MED19 BMP4 RASGEF1B WDR83OS MTRNR2L4 PCDHB1 URGCP-MRPS24
MOGAT3 KRT19P1 SMAGP EEF1A1P29 MTRNR2L3 TMSB4X APCDD1L PTGR3 PPIAP22 MTRNR2L6 MYO15A GFOD1 RAD23B PFN1P10 AFMID MRPL2 CFL1P4 CXCR4 CEP43 TMEM171 NCR2 LIPH LDHAP4 PLD5 ACTBP11
ACTBP2 GTF2H5 NTNG1 CYCSP33 TRDC SLITRK4 PRSS23 ACTBP14 CFL1 UPF1 RBFOX3 ZNG1E LCMT2 KLF2P4 BTN3A2 EEF1A1P7 HDGF RPL3P2 EEF1GP5 MTND5P10 RPL21P7 FKBP1A OR52I2 LRRC69 AP1M1
ZNF320 POTEG TMEM68 GOT2P3 VLDLR ZNG1C EIF4A1P4 CFAP251 SENP5 TSC22D3 SENP7 GNB1 RAB12 ZFP36 BIN2P2 IFI27 MIX23 MTHFD2P1 U2AF2 HMGA1 CNR2 SLCO4A1 S100A6 CUTA CCDC170
KLF6 SNRPEP2 SLC25A48 ARID3A EMP3 IL2RB ATXN7L3 EEF1A1P22 KRT8P36 B3GAT2 KLRC4-KLRK1 RPL13AP7 IPO7 MTCO1P2 SH2D1B CLIC1 EEF1A1P9 BOLA2 WIPF2 TXK RPS26P31 MEA1 AAMDC GABRA3 NACC1
WIPF3 TNFRSF18 POLR2L PYURF RPL3P12 NOP9 PSME2P2 SCIN RHOXF2B KCNJ2 EEF1A1P36 ZNF414 NFKBIA PLAU AKT1 GDPGP1 KRT8P18 KLRC1 PPP1R15A ACTG1P15 KRTAP12-3 EEF1A1P30 SCML4 KRT89P RPL29P19
HIRA HLA-K BCDIN3D PAQR7 HNRNPUL2-BSCL2 PTGDR FAM120A PBX2 RNF122 SP1 SCYL3 RPL21P71 PRRG3 HNRNPAB MOGS RPL31P28 S100A16 STK17B CARMIL1 EI24 MGAT4B BPNT1 CA5A CD8A LAMP1
RCC2 ANAPC11 EIF3B ARHGEF12 GCN1 CDC42BPB EIF5AL1 FXYD7 FAM168B LSM14B SH3BP5L PPP6R1 UBE2Q1 OR1F1 EEF1A1P8 TRAPPC5 NFE2L1 GPR107 PDZD7 PPM1K RGS1 ZNF598 UQCRFS1P1 TMEM14B GPR25
SREBF2 RPL18AP15 TRIM28 YBX1 GLYR1 ARF3 ISY1-RAB43 ANAPC16 MLEC CCNI2 BLTP2 WFDC10B RPL34P31 USP7 DAAM1 DAZAP1 PRPF19 HDLBP EEF2 SMG5 RTL8C ACTG1P9 CENPB GPR68 MVB12A
PRRC2A TCF20 PPP1R9B RPL23AP96 TNFAIP3 CST3 HNRNPUL2 SPATA17 UQCR11 RPS3AP47 LARP1 ZNF26 METTL2A ITGAE DDX42 SOAT1 ZNF557 SMARCD2 NPFFR1 HNRNPL EEF1A1P10 ZC3H7B PLEKHA3 ACTR2 USP8
